GO term: phagocytic vesicle membrane
Species: Danio rerio
Database: Gene Ontology annotations
Description: The lipid bilayer surrounding a phagocytic vesicle.
Identifier: GO:0030670
Synonyms: phagosome membrane
Parent terms: is a endocytic vesicle membrane; part of phagocytic vesicle
Aspect: cellular component
Evidence codes: IBA biological aspect of ancestor; IEA electronic annotation

Genes annotated directly (3):
- pip4p1a (phosphatidylinositol-4,5-bisphosphate 4-phosphatase 1a): is active in, IBA
- pip4p1b (phosphatidylinositol-4,5-bisphosphate 4-phosphatase 1b): is active in, IBA
- pip4p2 (phosphatidylinositol-4,5-bisphosphate 4-phosphatase 2): is active in, IBA

Genes annotated directly: located in, IEA (18):
dnm1b dnm3a inpp5b mpeg1.2 mpeg1.3 ocrl pikfyve rab11a rab20 rab31 rab9b si:dkey-13a21.4 slc15a2 slc48a1a slc48a1b syt7a syt7b vamp7
